Organism: Homo sapiens
Source: Harmonizome dataset TargetScan Predicted Nonconserved microRNA Targets
Set type: microRNA
Association: target gene-microRNA associations predicted using nonconserved miRNA seed sequences
Measurement: association by computational motif search

Genes (88):
- TBX2 (T-box transcription factor 2)
- TP53BP2 (tumor protein p53 binding protein 2)
- TSEN2 (tRNA splicing endonuclease subunit 2)
- ZNF791 (zinc finger protein 791)
- SLC5A12 (solute carrier family 5 member 12)
- MSTN (myostatin)
- CCDC93 (CCC complex scaffolding subunit CCDC93)
- LFNG (LFNG O-fucosylpeptide 3-beta-N-acetylglucosaminyltransferase)
- WDR46 (WD repeat domain 46)
- ANKRD34B (ankyrin repeat domain 34B)
- CDKAL1 (CDKAL1 threonylcarbamoyladenosine tRNA methylthiotransferase)
- GOLGA7B (golgin A7 family member B)
- VPS35L (VPS35 endosomal protein sorting factor like)
- ACADL (acyl-CoA dehydrogenase long chain)
- BHLHE22 (basic helix-loop-helix family member e22)
- STARD13 (StAR related lipid transfer domain containing 13)
- FAM241B (family with sequence similarity 241 member B)
- TTC31 (tetratricopeptide repeat domain 31)
- HDAC4 (histone deacetylase 4)
- RHBDD2 (rhomboid domain containing 2)
- CTTNBP2NL (CTTNBP2 N-terminal like)
- MRO (maestro)
- CYP27C1 (cytochrome P450 family 27 subfamily C member 1)
- SEH1L (SEH1 like nucleoporin)
- TMT1A (thiol methyltransferase 1A)
- CAVIN2 (caveolae associated protein 2)
- NAB1 (NGFI-A binding protein 1)
- RPS6KA1 (ribosomal protein S6 kinase A1)
- KIF26B (kinesin family member 26B)
- ZNF280B (zinc finger protein 280B)
- HOXD8 (homeobox D8)
- ZMYM3 (zinc finger MYM-type containing 3)
- DESI1 (desumoylating isopeptidase 1)
- WDR31 (WD repeat domain 31)
- CCDC6 (coiled-coil domain containing 6)
- SMG5 (SMG5 nonsense mediated mRNA decay factor)
- LARP1B (La ribonucleoprotein 1B)
- AGPAT3 (1-acylglycerol-3-phosphate O-acyltransferase 3)
- NXPE3 (neurexophilin and PC-esterase domain family member 3)
- EPHA4 (EPH receptor A4)
- CFC1B (cryptic, EGF-CFC family member 1B)
- CHRAC1 (chromatin accessibility complex subunit 1)
- NELFB (negative elongation factor complex member B)
- CD244 (CD244 molecule)
- CEMIP2 (cell migration inducing hyaluronidase 2)
- BICD2 (BICD cargo adaptor 2)
- PIK3CG (phosphatidylinositol-4,5-bisphosphate 3-kinase catalytic subunit gamma)
- TUBB2B (tubulin beta 2B class IIb)
- CCDC170 (coiled-coil domain containing 170)
- NRF1 (nuclear respiratory factor 1)
- CAPS2 (calcyphosine 2)
- CA5B (carbonic anhydrase 5B)
- XIAP (X-linked inhibitor of apoptosis)
- KIF1B (kinesin family member 1B)
- MARCHF6 (membrane associated ring-CH-type finger 6)
- TRIM23 (tripartite motif containing 23)
- SLC15A5 (solute carrier family 15 member 5)
- YWHAG (tyrosine 3-monooxygenase/tryptophan 5-monooxygenase activation protein gamma)
- WIPI2 (WD repeat domain, phosphoinositide interacting 2)
- PRELID3A (PRELI domain containing 3A)
- SMARCA2 (SWI/SNF related BAF chromatin remodeling complex subunit ATPase 2)
- FPGT-TNNI3K (FPGT-TNNI3K readthrough)
- REM1 (RRAD and GEM like GTPase 1)
- ZSWIM7 (zinc finger SWIM-type containing 7)
- ZNF3 (zinc finger protein 3)
- SAR1A (secretion associated Ras related GTPase 1A)
- AGPAT4 (1-acylglycerol-3-phosphate O-acyltransferase 4)
- ZNRF4 (zinc and ring finger 4)
- S1PR3 (sphingosine-1-phosphate receptor 3)
- LIAT1 (ligand of ATE1)
- TBX18 (T-box transcription factor 18)
- IFNGR1 (interferon gamma receptor 1)
- SGO1 (shugoshin 1)
- MPP1 (MAGUK p55 scaffold protein 1)
- CFC1 (cryptic, EGF-CFC family member 1)
- FAM3C (FAM3 metabolism regulating signaling molecule C)
- ZNF675 (zinc finger protein 675)
- ZNF185 (zinc finger protein 185 with LIM domain)
- C1D (C1D nuclear receptor corepressor)
- SUV39H2 (SUV39H2 histone lysine methyltransferase)
- ZNF709 (zinc finger protein 709)
- CAPN14 (calpain 14)
- ITPR2 (inositol 1,4,5-trisphosphate receptor type 2)
- OSMR (oncostatin M receptor)
- GALC (galactosylceramidase)
- PBX3 (PBX homeobox 3)
- TSC1 (TSC complex subunit 1)
- TNFSF8 (TNF superfamily member 8)

Gene list: hsa-miR-4315
Link: http://www.targetscan.org/cgi-bin/targetscan/vert_70/targetscan.cgi?mirg=hsa-miR-4315
